Gene list: regulation of growth rate (GO:0040009)
Species: Caenorhabditis elegans
Database: WormEnrichr library GO Biological Process 2018
Set type: genes annotated to a Gene Ontology biological process

Genes (29):
dab-1, mboa-6, swsn-1, peb-1, nhx-2, trr-1, cng-3, rsp-2, tax-4, lon-1, kin-29, ncr-1, pept-1, rad-8, clk-1, hpl-2, rsp-1, grk-2, lap-1, rbd-1, tax-6, mek-1, mca-3, hlh-14, apy-1,
unc-104, hpl-1, arr-1, mcd-1
